Organism: Xenopus laevis
Source: Alliance of Genome Resources disease annotations
Evidence codes: IEA electronic annotation

Associated genes (2):
- tnnc1.S (troponin C1, slow skeletal and cardiac typeS homeolog): implicated via orthology, IEA based on TNNC1 (Hsa)
- tnnc1.L (troponin C1, slow skeletal and cardiac type L homeolog): implicated via orthology, IEA based on TNNC1 (Hsa)

Disease: dilated cardiomyopathy 1Z
A dilated cardiomyopathy that has material basis in mutation in the TNNC1 gene on chromosome 3p.
Identifier: DOID:0110434
Synonyms: CMD1Z
Parent terms: is a monogenic disease; is a dilated cardiomyopathy
